Organism: Homo sapiens
Source: DSigDB
Evidence: text mining of abstracts

Genes named with it (4):
- CYP2C8 (cytochrome P450 family 2 subfamily C member 8): PMID 24526811, 19499222, 21338235, 21338235, 22865094
- CDT1 (chromatin licensing and DNA replication factor 1): PMID 24896195, 24896195, 23859045, 23859045, 23859045
- ST14 (ST14 transmembrane serine protease matriptase): PMID 23673270, 23673270, 24359594, 24359594, 24359594, 24359594
- PCNA (proliferating cell nuclear antigen): PMID 20646481, 22459205, 23665045, 23536516, 20452335

Compound: 2-Acetamidofluorene
